salpingitis
Xenopus tropicalis, Alliance of Genome Resources disease annotations

A fallopian tube disease that is characterized by inflammation of the fallopian tube.

Identifier: DOID:5733
Synonyms: salpingitides
Parent terms: is a pelvic inflammatory disease; is a fallopian tube disease
Evidence codes: IEA electronic annotation

Associated genes (1):
- cftr (cystic fibrosis transmembrane conductance regulator): marker via orthology, IEA based on CFTR (Hsa), Cftr (Rno)
